# 16868257-Table1

Organism: Homo sapiens
Source: Harmonizome dataset GeneSigDB Published Gene Signatures
Set type: PubMedID
Association: gene-PubMedID associations by PubMedID of publication reporting gene signature
Measurement: association by data aggregation

Genes (40):
- ACTN1 (actinin alpha 1)
- ALOX5AP (arachidonate 5-lipoxygenase activating protein)
- BEX3 (brain expressed X-linked 3)
- BHLHE40 (basic helix-loop-helix family member e40)
- CCR5 (C-C motif chemokine receptor 5)
- CEBPD (CCAAT enhancer binding protein delta)
- CREM (cAMP responsive element modulator)
- CXCR6 (C-X-C motif chemokine receptor 6)
- DNAJC1 (DnaJ heat shock protein family (Hsp40) member C1)
- DUSP10 (dual specificity phosphatase 10)
- EPHA4 (EPH receptor A4)
- FCGBP (Fc gamma binding protein)
- GPR183 (G protein-coupled receptor 183)
- GZMK (granzyme K)
- IFI44 (interferon induced protein 44)
- IL18R1 (interleukin 18 receptor 1)
- IL18RAP (interleukin 18 receptor accessory protein)
- IL4I1 (interleukin 4 induced 1)
- ITGB1 (integrin subunit beta 1)
- KLHL3 (kelch like family member 3)
- KLRB1 (killer cell lectin like receptor B1)
- KRT72 (keratin 72)
- LAG3 (lymphocyte activating 3)
- LEF1 (lymphoid enhancer binding factor 1)
- MAL (mal, T cell differentiation protein (MAL blood group))
- PACSIN1 (protein kinase C and casein kinase substrate in neurons 1)
- PCSK5 (proprotein convertase subtilisin/kexin type 5)
- PRMT2 (protein arginine methyltransferase 2)
- PSTPIP1 (proline-serine-threonine phosphatase interacting protein 1)
- RGS1 (regulator of G protein signaling 1)
- RGS2 (regulator of G protein signaling 2)
- S100A11 (S100 calcium binding protein A11)
- S100B (S100 calcium binding protein B)
- SAP30 (Sin3A associated protein 30)
- SLAMF1 (signaling lymphocytic activation molecule family member 1)
- SNRK (SNF related kinase)
- ST8SIA1 (ST8 alpha-N-acetyl-neuraminide alpha-2,8-sialyltransferase 1)
- TNFAIP3 (TNF alpha induced protein 3)
- TRAT1 (T cell receptor associated transmembrane adaptor 1)
- WIPF1 (WAS/WASL interacting protein family member 1)

Study: PMID:16868257
Link: http://genesigdb.org/genesigdb/signaturedetail.jsp?signatureId=16868257-Table1
